# SYT1

Organism: Homo sapiens
Source: miEAA, NPInter mature

microRNAs (244):
hsa-miR-524-3p hsa-miR-4261 hsa-miR-34a-3p hsa-miR-518d-3p hsa-miR-1302 hsa-miR-410-3p hsa-miR-3161 hsa-miR-4328 hsa-miR-181d-5p hsa-miR-4302 hsa-miR-552-3p hsa-miR-153-3p hsa-miR-1279 hsa-miR-520d-3p hsa-miR-206 hsa-miR-200c-3p hsa-miR-132-3p hsa-miR-586 hsa-miR-618 hsa-miR-616-3p hsa-miR-449c-3p hsa-miR-656-3p hsa-miR-2113 hsa-miR-19b-1-5p hsa-miR-181a-2-3p
hsa-miR-33b-3p hsa-miR-16-1-3p hsa-miR-548j-5p hsa-miR-1909-3p hsa-miR-222-3p hsa-miR-381-3p hsa-miR-302c-3p hsa-miR-4307 hsa-miR-340-3p hsa-miR-489-3p hsa-miR-302e hsa-miR-376c-3p hsa-miR-1298-5p hsa-miR-105-3p hsa-miR-516b-3p hsa-miR-4264 hsa-miR-633 hsa-miR-556-3p hsa-miR-1183 hsa-miR-3145-3p hsa-miR-212-3p hsa-miR-890 hsa-miR-548d-3p hsa-miR-369-3p hsa-miR-192-3p
hsa-miR-337-3p hsa-miR-499a-3p hsa-miR-19a-3p hsa-miR-4274 hsa-miR-520c-3p hsa-miR-2054 hsa-miR-10b-3p hsa-miR-23a-3p hsa-miR-4306 hsa-miR-764 hsa-miR-152-3p hsa-miR-325 hsa-miR-221-3p hsa-miR-200b-3p hsa-miR-888-3p hsa-miR-1827 hsa-miR-128-3p hsa-miR-32-3p hsa-miR-493-3p hsa-miR-581 hsa-miR-517-5p hsa-miR-4255 hsa-miR-520e-3p hsa-miR-1-3p hsa-miR-142-3p
hsa-miR-1266-5p hsa-miR-1276 hsa-miR-626 hsa-miR-27a-3p hsa-miR-613 hsa-miR-523-3p hsa-miR-649 hsa-miR-892b hsa-miR-219a-1-3p hsa-miR-135a-5p hsa-miR-217-5p hsa-miR-205-3p hsa-miR-548a-3p hsa-miR-936 hsa-miR-374a-3p hsa-miR-338-3p hsa-miR-29b-2-5p hsa-miR-23b-3p hsa-miR-320d hsa-miR-516a-3p hsa-miR-1265 hsa-miR-631 hsa-miR-16-2-3p hsa-miR-592 hsa-miR-3189-3p
hsa-miR-3143 hsa-miR-518f-3p hsa-miR-543 hsa-miR-514b-3p hsa-miR-3125 hsa-miR-9-3p hsa-miR-129-2-3p hsa-miR-519e-3p hsa-miR-519b-3p hsa-miR-519c-3p hsa-miR-449b-3p hsa-miR-143-3p hsa-miR-320b hsa-miR-518e-3p hsa-miR-300 hsa-miR-4291 hsa-miR-545-3p hsa-miR-34b-3p hsa-miR-20a-3p hsa-miR-103a-2-5p hsa-miR-7-2-3p hsa-miR-1304-5p hsa-miR-510-5p hsa-miR-511-5p hsa-miR-320a-3p
hsa-miR-372-3p hsa-miR-1910-5p hsa-miR-1185-5p hsa-miR-570-3p hsa-miR-548o-3p hsa-miR-494-3p hsa-miR-1231 hsa-miR-1299 hsa-miR-708-3p hsa-miR-1976 hsa-miR-1228-3p hsa-miR-548c-3p hsa-miR-629-3p hsa-miR-374b-3p hsa-miR-302b-3p hsa-miR-522-3p hsa-miR-579-3p hsa-miR-548w hsa-miR-548e-3p hsa-miR-148a-3p hsa-miR-449a hsa-miR-181b-5p hsa-miR-4262 hsa-miR-548h-5p hsa-miR-548b-3p
hsa-miR-657 hsa-miR-515-3p hsa-miR-362-3p hsa-miR-361-3p hsa-miR-7-1-3p hsa-miR-520a-3p hsa-miR-137-3p hsa-miR-135b-3p hsa-miR-3166 hsa-miR-181c-3p hsa-miR-4330 hsa-miR-573 hsa-miR-526a-5p hsa-miR-148b-3p hsa-miR-181a-3p hsa-miR-224-3p hsa-miR-185-3p hsa-miR-466 hsa-miR-429 hsa-miR-767-3p hsa-miR-539-5p hsa-miR-129-1-3p hsa-miR-26a-1-3p hsa-miR-302d-3p hsa-miR-195-3p
hsa-miR-200a-3p hsa-miR-490-3p hsa-miR-4267 hsa-miR-513a-3p hsa-miR-409-3p hsa-miR-26a-2-3p hsa-miR-1324 hsa-miR-548x-3p hsa-miR-329-3p hsa-miR-559 hsa-miR-130a-3p hsa-miR-145-3p hsa-miR-216a-3p hsa-miR-589-3p hsa-miR-423-3p hsa-miR-1272 hsa-miR-548f-3p hsa-miR-597-5p hsa-miR-1323 hsa-miR-574-3p hsa-miR-126-3p hsa-miR-576-3p hsa-miR-1243 hsa-miR-29b-1-5p hsa-miR-4279
hsa-miR-635 hsa-miR-424-3p hsa-miR-377-3p hsa-miR-373-3p hsa-miR-3154 hsa-miR-191-3p hsa-miR-520f-3p hsa-miR-27b-3p hsa-miR-3163 hsa-miR-646 hsa-miR-320c hsa-miR-452-3p hsa-miR-103b hsa-miR-501-3p hsa-miR-335-3p hsa-miR-568 hsa-miR-4289 hsa-miR-1224-3p hsa-miR-2278 hsa-miR-302a-3p hsa-miR-595 hsa-miR-648 hsa-miR-130b-3p hsa-miR-4268 hsa-miR-124-3p
hsa-miR-520b-3p hsa-miR-21-3p hsa-miR-3121-3p hsa-miR-519a-3p hsa-miR-421 hsa-miR-551b-3p hsa-miR-382-3p hsa-miR-641 hsa-miR-31-3p hsa-miR-3152-3p hsa-miR-664a-3p hsa-miR-624-3p hsa-miR-3681-3p hsa-miR-34c-3p hsa-miR-1283 hsa-miR-548a-5p hsa-miR-495-3p hsa-miR-223-3p hsa-miR-548i
